Ophisurus serpens: curated Gene Ontology annotations
Source: UniProt-GOA
Evidence codes: IDA direct assay

oxygen binding (molecular function, GO:0019825)
- B3EWR7 (Hemoglobin cathodic subunit alpha): enables, IDA PMID:23632627
- B3EWR8 (Hemoglobin cathodic subunit beta): enables, IDA PMID:23632627

hemoglobin complex (cellular component, GO:0005833)
- B3EWR7: part of, IDA PMID:23632627
- B3EWR8: part of, IDA PMID:23632627
